Brugada syndrome 6
Mus musculus, Alliance of Genome Resources disease annotations

A Brugada syndrome that has material basis in heterozygous mutation in the KCNE3 gene on chromosome 11q13.

Identifier: DOID:0110223
Synonyms: BRGDA6
Parent terms: is a Brugada syndrome
Evidence codes: IEA electronic annotation

Associated genes (1):
- Kcne3 (potassium voltage-gated channel, Isk-related subfamily, gene 3): implicated via orthology, IEA based on KCNE3 (Hsa)
